ZNF432 (zinc finger protein 432)
Homo sapiens, ChEA3 tissue library, colon

Content: genes co-expressed with the factor in samples of this tissue

Co-expressed genes (300):
ZNF674, AP3B2, ZNF844, CATSPER2, COX18, INTS6, CCDC144CP, GK5, FBXO24, ZNF605, SLC25A16, ZNF891, GPALPP1, EFCAB12, TRMT9B, FBXL20, KIAA2012, GTF2IRD2, ZNF320, ZNF774, DNAH2, PDCD6IPP2, ZNF791, RAB21, PCDHA10,
TMEM68, FBXW10, MYCBPAP, MOBP, LYRM7, ZNF611, ZFP14, AP4S1, GPR157, CCDC127, TMEM116, RP11-74M13.4, POLN, NFX1, PLEKHA5, MAGI2, PLEKHA1, MAP3K15, C2orf92, ZNF441, ASPA, USP6, ZNF333, NPHP3, CCDC163,
MPV17L, ZNF426, DELEC1, RP11-58E21.1, NWD1, CDC20B, DNAH7, KCNE4, DNAL1, KCNB1, SCART1, DMAC2L, ZNF382, ZNF766, EFCAB5, RDH16, RHD, MPP4, ZNF566, AACS, ZNF554, ATP6V0A2, ZNF440, ETFBKMT, CLN5,
ZNF419, WHAMMP3, OTUD7B, SSTR2, MAP3K13, CCDC30, YIPF4, FAM221B, HNRNPA1P54, ZNF562, NEGR1, ZNF8, ZNF37BP, ZNF470, RNF115, PCDHGA8, THAP6, FAM228B, ABCB5, MIGA1, ZNF44, PGBD4, ZNF788P, HYAL4, ZNF383,
RP11-362F19.2, WDR17, CICP27, SCN11A, NANOG, CHMP1B2P, ZNF527, MRNIP, PDE12, SCAND2P, DBT, PUS7L, LRCH3, ZNF506, SLC7A14, ANGEL2, SEC14L6, UQCRHL, P2RX5-TAX1BP3, CYB5R5, ZNF26, PPP5D1P, FBXW12, ZNF542P, TRIM73,
ELMOD3, TMEM106B, UNC80, NRDE2, KLRD1, STMND1, ST8SIA5, ABCA9, ZNF493, SLC1A6, LRRC36, FNTA, SLC47A1, ZNF835, BCLAF3, EYS, ACOT11, MTO1, HYPK, CFAP251, ZNF670-ZNF695, ZNF814, RPS6KA5, FAAP24, RP11-455G16.1,
CYP20A1, ZNF445, TFDP2, TMEM192, POLR2J2, PDE6A, PDE4DIP, TRIM13, AAK1, TERB1, ANKRD18B, KIF6, ZNF765, AKR1B15, A2ML1, ZNF675, HTN1, ZNF587, VPS53, CA5B, ZBTB43, ZNF621, CCDC144A, CEP89, TYW5,
SAG, ICA1L, MLANA, SLC25A45, GALR1, SLC9B1, YWHAQP5, ZBTB37, MED28, SBF2, RPP14, CCDC122, SZT2, SLC22A25, TIGD1, EFCAB6, ZNF681, GPR137C, ZNF471, KIN, SLC16A10, SPATA6L, POTEC, PLEKHD1, AC008072.1,
ABCA13, SLC4A5, RP11-169L17.3, PIK3C3, KIR3DX1, TMPRSS12, PCDHB13, ZCCHC8, ZNF850, HTN3, GTF2IP7, KCNMB3, OPRM1, NPAP1, PCDHGA6, HYDIN, TMEM213, KCNJ14, RP11-386I23.1, DENND2C, SLC5A5, PKD1L2, KANSL1L, OLA1P3, PDZD9,
FGF13, ZNF224, SPTLC3, ADCY10, CFAP69, GVQW1, CTD-2554C21.2, TRAPPC2, KCNC4, CHRNA7, MCF2L2, EFCAB3, CFAP92, CYP46A1, ZNF667, TCF23, GRK4, RP11-231P20.2, NPFFR1, OR7D2, ZNF83, ZNF570, STK33, FBXO48, VWA5B1,
ADAM32, ADGRD2, ZNF583, CBFA2T2, AVL9, RICTOR, WDR97, MTND1P10, LDHAL6CP, AC009060.1, HERC4, RILPL1, POU5F2, SIGLEC15, SLC4A8, LCLAT1, AP006285.1, AP006285.2, ZNF234, MAS1, DOCK7, CRX, SLFN12L, RP11-484L7.2, ZFP30,
FAM227A, UNC13C, ZSCAN30, CCDC125, RP11-313J2.1, BNIP3P28, ZNF101, DRAXIN, C3orf62, SLC16A7, L3MBTL4, DGKH, ARL10, ABCA6, CYP1A2, C12orf60, PNLIPRP1, ZNF431, DUSP19, RP11-597D13.7, STAG3L2, ZFP42, ERVW-1, FAM153CP, GADL1
